Gene set: Paragangliomas 2
Species: Homo sapiens
Database: Enrichr library Rare Diseases AutoRIF Gene Lists
Set type: genes associated with a disease
Resource: https://amp.pharm.mssm.edu/geneshot/

Genes (17):
SDHD, PGLS, PTEN, GRP, SDHB, MYC, PCNA, SDHAF2, VHL, OAT, SDHA, SDHC, MKI67, RET, MEN1, TMEM127, NF1
